# 16322222-Table1

Organism: Homo sapiens
Source: Harmonizome dataset GeneSigDB Published Gene Signatures
Set type: PubMedID
Association: gene-PubMedID associations by PubMedID of publication reporting gene signature
Measurement: association by data aggregation

Genes (14):
- CCL2 (C-C motif chemokine ligand 2)
- PLK2 (polo like kinase 2)
- H2AC18 (H2A clustered histone 18)
- ETV4 (ETS variant transcription factor 4)
- TNC (tenascin C)
- PROCR (protein C receptor)
- LIMA1 (LIM domain and actin binding 1)
- P4HA2 (prolyl 4-hydroxylase subunit alpha 2)
- RNF10 (ring finger protein 10)
- BDKRB2 (bradykinin receptor B2)
- NFIL3 (nuclear factor, interleukin 3 regulated)
- FGF13 (fibroblast growth factor 13)
- DAB2 (DAB adaptor protein 2)
- SRPX (sushi repeat containing protein X-linked)

Study: PMID:16322222
Link: http://genesigdb.org/genesigdb/signaturedetail.jsp?signatureId=16322222-Table1
